Set: MKN-74
Species: Homo sapiens
Database: Harmonizome dataset Klijn et al., Nat. Biotechnol., 2015 Cell Line Gene Expression Profiles
Description: A immortal human stomach-derived cell line cell that has the characteristics: Moderately differentiated adenocarcinoma. Once they were hypodiploids. Cell growth is slow. (Cell Line Ontology, CLO_0050798)
Set type: cell line
Association: gene-cell line associations by differential expression of gene across cell lines
Measurement: gene expression by RNA-seq

High expression (1123):
CEP104, UBAP1, C1orf174, KATNBL1, NAA35, TJP1, PLK3, CTBP2, AMMECR1L, RRP12, ITCH, EPHA2, UBAP2, AGO2, ERRFI1, WDR43, NOP58, TAF1B, AUNIP, EIF2B4, NOCT, LRRC47, ITPRID2, ANKLE2, CRKL,
SLC60A2, KCTD11, MINDY2, LZTR1, ZNF774, PHLDB3, PLSCR3, PI4KA, GMEB1, RANBP1, SNAP29, KLF6, MED15, NOC4L, LRRC56, NUAK2, RPAP2, BCL2L1, ST3GAL1, SDC4, PBX4, ZNF74, DCTN1-AS1, ZNF770, MIR4435-2HG,
DFFA, MIR1306, SARS1, EIF2S2, NFAT5, SOWAHC, ZNF354B, TMEM191A, RCC2, GOLGA3, RGP1, CCSER2, GART, PGAP6, TUBE1, EXPH5, BCL2L13, CLIP1, PPP1R15A, TMOD3, EIF3J, MPZL3, MB21D2, YWHAZ, PI4KAP2,
KPNA4, LOC652276, TMEM256-PLSCR3, MELK, SIK3, TTPAL, ZCCHC4, ZNRD2-DT, SNX9, EPC2, PHLDB2, WRAP73, FAM219B, ZNF623, MSMP, GOT1, ATF3, CREBBP, NOL6, STK3, GLMN, ZNF140, LYPD3, SMIM5, DYNLT4,
STOML2, RER1, CTTNBP2NL, RSRC2, FURIN, PI4KAP1, NOC3L, PTPN1, ZPR1, ITPKC, UBR4, ZFAND2B, TMEM87A, GRAMD2B, LIF, HIC2, SLC2A3, ZBTB17, INO80D, LOC100130746, OGFRP1, GABARAPL1, NFX1, RP9, NCBP3,
PNO1, ADAM8, UBE2R2, ZRANB1, RBM39, CHAC1, MIR3618, ZNF592, MARCHF7, A4GALT, ZNF484, ZNF142, ZNF799, OCLN, PLEKHG3, LCOR, ARHGEF16, VTI1A, CACUL1, GTF2H1, INO80, SLK, ATIC, DGCR8, TMEM41B,
KLHL22, AKTIP, TNKS2, TTC27, MRTO4, PKN2, LATS1, USP8, RTCA, ZNF674, NOLC1, LRRC8B, RCHY1, TRMT2A, SLC20A2, GADD45A, IQGAP1, ANXA2, EPOP, ZNF433, ADAP2, SMNDC1, ORC2, RBAK-RBAKDN, HAPSTR1,
ZNF707, AEN, CREB3, RPF2, TMEM185B, NHLRC2, GET4, BRD4, FXN, RAD23B, ZNF283, CYFIP1, ZFHX3, TMOD2, ADM2, TESK1, SHLD2, ZNF780A, ADAM17, GRHL1, NDE1, CRTC3, LOC284023, MOSPD1, ZNF84,
PIGO, STRN, ZC3H15, CLCF1, CCDC174, LPAR2, KCMF1, ATXN2, LRRC69, ZCCHC8, SKI, MIR3614, ZC3H8, MIR4667, LOC646021, LCA5, MRPS9, ZNF699, EZR, DNAJC17, CHD2, SNHG17, THAP7, PTPRE, KCTD5,
PI4K2A, GFPT1, SF3B6, SLC30A7, EP400, ALOXE3, DCUN1D3, MXD1, MAPRE1, CHMP4B, TGM1, UBIAD1, ZNF609, FBXO42, ZNF460, LOC642423, SLC7A1, NCOA6, LRRC57, CHRNB1, FNBP1L, ZNF777, KLF10, FLJ37201, WDR75,
EXOSC10, SPATA31H1, AKAP12, GOLGA2P7, YAP1, SPEN, COQ10B, DUSP14, AKIRIN2, DENR, PDGFB, WAPL, EGR1, LOC440300, SESN2, CEBPB, NFKB2, DDX55, LOC728323, SMC3, RP9P, TAF2, SLC2A1, JDP2, MIOS,
AAR2, STK40, ENC1, ASAP1, PUS1, BTBD8, TRIM25, MTRFR, RAB35, PLAGL2, PRMT3, UBA6-DT, LRRC42, ZNF780B, MCMBP, ACP7, PGAM5, ZBTB49, SNORD43, DDX31, SLC44A2, MTMR3, CYTOR, MAML1, GARS1,
RAE1, MIR1281, PHF20L1, CASZ1, ZNF768, RPP38-DT, RNF169, SLC35F2, POLR2A, TMEM40, ZNF7, RTN4R, MAFF, PAFAH1B2, PANK4, GIPC1, POLR1A, BLTP3A, PHF20, CSRNP1, HBEGF, FIGNL1, ZNF518A, PRELID3B, GTF2B,
TUFT1, DLG1-AS1, PDCD11, CARS1, PPME1, AHCY, FBXO11, MYO9A, CWC22, ICMT-DT, CYRIB, FOXO3, SLC35F6, DGCR6L, RAN, NAB2, LATS2, NBEAL1, ZNF644, LZIC, FBXO22-AS1, FBXO22, TYW5, PLEKHM2, RTKN, TSLIG2,
GNAI3, OIP5, ZNF442, NCKAP1, HP11026, SEMA7A, MMS19, DDX10, NFKB1, NIPA1, EHD4, ASB7, METTL8, DDIT3, MAP1LC3B, GARRE1, ABL2, NFIL3, ULBP1, ZNF16, MAN2A2, SLC16A13, AZIN1, PRKCZ, IPO7,
ASAP2, STARD4, GNB1, GAN, AAMP, UBQLN1, C6orf132, ZNF558, SH2D3A, APOBEC3A, CHFR, ZNF710, ULK1, NFE2L2, DDI2, NOP10, RALGAPB, ZNF431, COX19, DYNC1LI1, SNORD12C, ZFP36L1, ZNF468, WDR73, CLTA,
EFL1, NFXL1, MED17, MTOR, BOP1, PTBP2, UBE3D, CTDSPL, CSNK1G1, SNORD18B, BCYRN1, PRPF40A, KDM4A-AS1, ARAP2, CYB561D1, GPAT3, LYAR, RBAK, ABRAXAS2, PSPH, TULP3, HERPUD2, CYP20A1, NXN, SEC24B,
PEX10, EIF3A, ITGB1BP1, BHLHE40, TRIP4, GORASP2, WWC1, MIR937, PPP1CB, C2CD3, XPO5, SP6, TAF5, EIF5B, MTHFD2, ZNF354A, FAM120AOS, SOX9, ERCC6, NUTM2A-AS1, ABCA12, DUSP11, NUP50-DT, PWP1, ZFR,
PPL, CLOCK, CNPPD1, THAP7-AS1, NADK, ACKR2, LOC100506023, CPNE1, AMOTL2, TRMT13, PLEKHG1, LOC100131132, ZNF268, SFXN4, BCAS2, PEX26, USP6NL, RORA, ATL2, FAAP20, WHAMM, SURF2, LDAF1, PPRC1, PDCD2L,
PSMD14, UBXN2A, TMEM64, AGO3, GCFC2, RASGRF1, PPCDC, PDRG1, CEACAM19, UBE3A, ZNF252P-AS1, TIAL1, RNF19A, ACTR1B, ZMYM5, ZNF566, TUBGCP4, USP45, PAWR, ZNF598, USP18, MED13L, DHDH, ZNF827, TOP1,
SNORD24, IQANK1, TRIB3, EIF4G1, RGS2, SNORD12B, VAPB, TJP2, NELFCD, RPS17, RANBP2, TASOR2, PLEKHA7, PSTPIP2, APLF, RNF25, SYBU, APOBEC3B, MNMIP1, CPEB3, GTPBP4, PVR, CDC42EP1, OTUD6B, USP53,
RAB3GAP1, HYPK, GRAMD2A, FAM24B-CUZD1, SELENOI, LOC90784, EPB41L5, RAMAC, CPLANE2, LOC730081, KMT2A, FEM1B, TGFBRAP1, RNF139, SLC9A1, CCNQ, SNORA3B, ASCC3, TGM2, DDX21, ZNF641, FAM76A, PSTK, SPRED2, MIIP,
IQCJ-SCHIP1, MIR922, SLC25A32, DHX32, MED8, KRT18, MPP7, COMMD7, CAB39L, HIF1AN, ZNF12, SCHIP1, EIF5, SLC66A1, LOC100129046, LOC642361, UBXN7, PDLIM1, APOBEC3D, SLC35A3, TNS4, SGMS1, METTL5, ADGRF3, FBXO48,
SNORD12, CARD14, ZNF14, TNFRSF12A, IARS1, PGBD3, MED22, CDIN1, MIR1825, TIAM2, IL27RA, RPRD1B, POLR3A, HIP1R, ESRP1, TRIM8, DR1, ZNF416, RPLP0P2, PITPNB, TRA2A, CDKL1, RAB5A, UFL1, RPS7,
GABPB1, BID, DPH7, SLC7A11, LAMP3, UTP23, KDM4A, MICAL2, MTF1, TM4SF19, SELENOS, ZHX1-C8orf76, PABPC1L, GALT, LRRC28, IFNAR1, FAM220A, MCM9, LOC100131262, ZNF20, SNORD139, DOCK9, ELOVL1, TM4SF19-DYNLT2B, STK32C,
ZHX1, RNF214, ORC4, DDX52, ITPRIPL2, SLC25A25, PPP4R3B, RIGI, CBL, AGAP1, GTF2IRD1, EIF6, RAB33B, TIMM23B, NOP14-AS1, USP43, IPO4, DDX27, SCAF8, FAM168B, CIB2, TES, PLEC, THAP6, INPP5K,
EXOC6B, RUBCN, PPP1R26-AS1, ATE1, ZNF391, PCYT1A, RECQL5, LIN54, SDHB, ARIH1, FUT1, HSF1, PIM1, MIR4775, RAPH1, BNIPL, PDZD2, SMARCAL1, RELA, HIPK3, SNORD74, KBTBD3, BORCS7, MYO15B, OGDH,
APOBEC3F, RTL10, ARHGEF18, IL23A, EDF1, RHEBL1, STRIP1, PUF60, RPP38, MAP1LC3B2, LOC100289495, DNAJB6, UNC13B, ZNF611, SLC4A3, DNAH3, SPAG1, ZNF697, MIR1204, SNORD62B, ZFYVE19, UPK2, VRK2, LOC100128130, MYH11,
EPS8L1, PLEKHF1, TRUB1, SPRYD7, BCAR3, USP47, MORC3, ZNF619, MTERF3, ZFYVE9, ZNF614, KYAT3, BZW1, SH2D5, DYNC1I2, PWWP2B, STAU1, OSER1, CRYBG2, CATSPER3, DLX2, FAM86C1P, MED30, PDPK1, SACK1G,
FAM169A, JUNB, OTUD4, CCT2, POFUT1, SPECC1L, COPS2, RRN3, KRT8, DDX56, WAC, SLC5A10, DNTTIP2, ANXA2P2, KATNBL1P6, H1-0, HYCC2, TRIM59, C15orf40, NDFIP2, TMEM217, TMEM51, SCAMP2, NUDT4B, TAF3,
TLK1, GFUS, ZFP30, TEAD3, SAMD4A, SNORA71E, PER3, SYDE2, TRIM33, LOC145694, ZNF514, CNBP, GTF2H3, ALMS1P1, SLC7A11-AS1, LOC399815, ZNF600, C8orf76, SLC16A1-AS1, SNORD83A, SGPL1, USP46-DT, TP53TG5, ACTR5, F2RL1,
GCLC, ZFP64, SLC51A, XPA, UBA6, RELB, RAG1, OXR1, ZSCAN29, IKZF5, SRM, BEND7, RRP7BP, QTMAN, GRID2IP, YRDC, RSL1D1, JMJD1C, ZNRD2, IPPK, WASHC5, ZNF658, JAKMIP3, PRR5-ARHGAP8, SNORD46,
HIRA, BLOC1S2, TMEM254-AS1, RNF111, ITSN2, TATDN1, BTBD1, MED27, REPS1, CCDC93, GRHL3, GPRC5A, PTPDC1, LCLAT1, TMEM88, STPG4, IGF2BP2, TRIB1, MIR2110, MYOF, NOL10, LARGE2, PIP5K1A, DHX37, TINAGL1,
REL, SNORA23, SNHG11, INPP1, TINCR, AASDH, MOSMO, FZD6, SERTAD1, BMAL1, CCT4, S100A11, SLC5A6, RUNX1, SFN, NAA15, ZNF26, ARHGEF4, LOC100508782, KDM6B, TGFBR3, PRMT5, LDAH, MYORG, WDR12,
NDUFB9, CYTH3, ATF1, ATP6V1E1, RPS26, PARD6B, SLC6A9, CHUK, MICAL3, FAM91A1, ERBIN, IDS, RABEPK, ROCK1P1, TRNAU1AP, AP4E1, STARD7-AS1, ISCA1, RPL23AP7, TRIM14, RHOF, TAB3, ECPAS, RNF19B, B3GNT4,
POTEF, TRMO, AASDHPPT, UNC13D, IWS1, LTO1, SPRY4, ZFP36, STX17-AS1, MBOAT2, CCNJ, ZNF79, DCUN1D5, TMEM131, TTBK2, SAP30BP, LOC730098, ZNF34, CADM4, DLG5, WDSUB1, CAMKMT, LOC100288842, INTS12, CFLAR-AS1,
MRTFA, NIPAL1, NR1D2, PMS2CL, BBC3, SLC4A1AP, CDC42EP2, AXIN1, NPM3, ANP32CP, USP34, ANO7, NEB, CSRNP2, ZNF280C, DNTTIP1, KMT5A, LOC100132215, EPPK1, TAB2, TPRG1L, OLA1, SPINT1, HAUS2, UFD1,
NIPAL2, PLEKHB2, TBX19, NPIPA5, JRKL, PPP1R26, ACAP2, WDR77, ZNF578, ZC3H12C, OSBPL3, GPR179, NPIPA2, CNKSR1, SENP8, NGRN, STAMBPL1, MIR877, CDC14A, CCDC186, IRF7, NECTIN4, EDC3, TMED10P1, PRDM1,
RAB22A, ASXL1, FAM219A, SNORD38A, CDS1, FRRS1, TSTD2, DNAJA3, UPP1, UBC, ZNRF3, PPP4R1L, HIVEP2, CNOT4, PXN, RAB3IP, BRD2, SNRNP200, SET, NFKBIE, FBXO2, STON2, SPIN1, B4GALT1, ATP11A,
ADCY3, SLC1A5, HNRNPA1P10, SPOUT1, EGFR, RNF38, TRIM28, CCT7, TMEM216, USP3, C16orf46, FLNB, TMEM62, SYNCRIP, PACSIN2, MAPK6, CNOT2, SLC30A1, IFIT2, IGSF3, JMJD1C-AS1, UBR5, PRMT5-AS1, TSLIG3B, KIF17,
ARHGAP29, CMIP, DHRS2, TUBGCP2, SQSTM1, CDK5RAP1, MFN2, DPH5, LOC100128979, PCSK6, GNL2, ZBTB2, NFATC2, LOC100506207, FAM171B, IGF1R, ERCC6L2, ROMO1, TIGAR, KREMEN2, TMBIM1, LOC728752, NHSL1, LRCH3, ABCA17P,
TMEM87B, TMEM120B, ZNF621, NHEJ1, SLC25A33, RSPH3, ITGB4, GDF15, SMPD2, SOX15, ZNF594, FLII, NOMO1, C11orf16, PHLDA1, NRAS, GSTP1, JOSD1, CSNK1E, SNHG1, IL11, PVT1, NRBF2, SKA3, TIMCC,
ZNF451, CARMIL1, FRMD5, ARF6, BIK, FAIM, STC2, DCPS, CRYZL1, MPIG6B, DCAF13P3, SLMO2-ATP5E, POLR3E, THAP1, AFTPH, PPP1R21, GTF2A1, FGFBP3, LOC100506286, PKP2, MAIP1, UBE2E1, EPC1, FAM204A, GTF3C4,
ZNF511, NHSL1-AS1, ITGA2, NUP43, ZBED3-AS1, CTNNB1, NRBP1, LARP4B, REXO4, GBF1, PALB2, PRKRA, PDCL3P4, ELMOD3, PTER, STRN3, AGL, BCS1L, ZUP1, MAP3K14, LOC100506504, ULBP2, YARS1, SLC2A1-DT, RIF1,
RPL5, PFDN4, STX16, SSB, UBASH3B, CLDN7, EHBP1, ZNF443, DMKN, DCLRE1A, HARBI1, TGFA, EFR3A, ANAPC1, GRPEL2, GATA3, DCAF12, BLM, CEBPG, ETF1, PHF5A, ZNF425

Low expression (473):
GGNBP2, TOR3A, HK2, CBX1, RANGRF, TMEM42, PRKAR2A, NT5DC2, PRPF6, ZNF672, TACC1, BLMH, LSM14B, MOB3A, CNPY2, TMEM35B, NLRX1, SRP54-AS1, SEC24D, CACNB1, NBDY, TCEA2, GLT8D1, PCCA, ZNF559-ZNF177,
MLEC, PMS2P9, FBXO9, ANKS1B, GUCD1, RUMY1, CES2, PSMA7, HEXA, CASP2, PRKACB, TXNIP, DNAJC4, PLIN4, DIDO1, MANF, KLHDC8B, ZNF785, SNRNP70, LOC730101, SLC25A4, SSR2, PPP1CC, VRK3, POLR2E,
RAB12, THAP11, WDR6, GOLGA2P5, WDR90, OAZ1, USF1, RASA1, SLC25A35, LRRIQ3, IRF5, HSPA8, ZMYM3, DDX17, C16orf86, APAF1, PSMB8, ELOVL5, NUP210, DIPK2A, ZBTB14, OXCT1, MIR4746, MTG2, STPG3-AS1,
BSG, ZSWIM9, PCMTD2, YTHDF1, EHHADH-AS1, OSCP1, MTMR9LP, GLUL, LPIN2, LY6G5C, LTBP4, RPS21, SH2B1, SSR1, TMPRSS9, PIN4, FKBP5, RTL8C, TMEM91, TEX264, C1RL, MT-ND5, ARL4D, KYAT1, GNAI2,
RND2, CS, TCEAL8, MT-ND6, TRANK1, PDCL, PIP4K2B, SMARCC2, GPRASP1, ZNF395, TPGS1, PRKCSH, RBMX, ZGRF1, GNG3, TUSC2, PARP3, GPRASP3, CHPF2, ZGPAT, SMARCD3, IAH1, MIR671, CHMP1A, UBXN6,
ZSCAN16-AS1, PRR7-AS1, MYDGF, DPP7, HDGFL2, LOC100505771, TP53INP1, ACLY, NNT, VAMP1, ACOT2, PCDH12, TMA7, STIMATE, TET1, UPRT, SPCS1, UQCR11, MESP1, HEXA-AS1, TSC22D3, LIPE, ARPC5, CD27-AS1, SUDS3,
UCP2, LACC1, COPZ1, POLR3GL, CCDC12, H2AC15, TMEM164, CIART, CCDC28B, DALRD3, PRXL2A, PRPS1, LOC100507071, TIMM21, CSNK1G2, CATSPERE, TAPBPL, BICDL3P, CDH4, SPICE1, PEX6, PAGR1, ZNF436-AS1, C1R, DUSP2,
C3orf18, COX7A2, CLUL1, NICN1, HMG20B, ALKBH4, SYCE2, SLC39A3, NDUFA1, OGFR, KLHDC3, FGD5, TAF6L, SNORD59A, VLDLR, GMPPB, ALDH6A1, LOC100289230, ST6GAL1, ZNF92, GPRASP2, LOC100508408, GALNT1, RASSF4, KRABD2,
ZNF132, LOC286367, CFAP221, ZNF559, C3orf49, TCFL5, SDF4, PLEKHG4, IVD, ABHD14B, HYAL1, LINC01011, TMEM97, STMN1, DTX3, FLJ21408, B9D2, CHAF1A, SMA4, TFAP2E, CNTLN, RPL13, EIF4EBP2, MAP7D3, ZNF225,
CD27, MARCKSL1, IP6K2, ELP6, LINC00652, NDUFV2, ARMCX3-AS1, CD47, SDHA, ATP5PD, SNORA29, LOC100505942, RFX7, ACAD10, APOBEC2, MXD4, CUL9, ZDHHC8, WWC3, EARS2, PTPN13, CALM1, LSM7, METTL13, EIF4B,
MACIR, MFAP4, MIR93, DAP, MID1IP1, NTPCR, SAMD14, CP, SDHC, PPIP5K2, NDUFA2, IMP3, NDUFS7, CPOX, SS18L1, RPS13, ULK2, GALNT2, CYP2R1, NDUFA11, PDHB, TTC33, COQ10A, DNAH12, TMEM115,
SCAMP4, TMEM248, QKI, TMED10, CAPN11, PGBD1, COXFA4, SEPTIN4, MDH1B, MED31, CYB5D1, MGC15705, HSPB6, CABLES2, UHMK1, DUOX1, PPM1M, SMIM30, MAT2A, DNAJC5, RUMY4, FUT2BP, MIR106B, SESTD1, TIPE1,
TNFRSF6B, CCDC74A, KLHL41, ARMCX3, MIR3153, SGCE, CATSPERZ, PRP4K, TPGS2, NABP2, PARVB, RAB13, SULT1A1, PAAF1, ARMCX5-GPRASP2, MT-TS1, WBP1, HPS3, ENOSF1, UCKL1, MDFIC, ELOVL6, ARFGAP1, ASF1B, MAN1C1,
C6orf62, STRIP2, CDIPTOSP, FBXL9P, INCENP, PTOV1, IER3IP1, FOXN3, MUSTN1, LOC653160, IP6K1, RNF123, SLC39A7, PLOD2, MIR4800, C1QTNF3-AMACR, NUMA1, CETN2, KIAA1143, RNF213, ATP5F1A, ZNF681, PGRMC1, MUM1, STRADA,
BTBD2, MAPKAP1, CHRM4, MIR210HG, MAPK14, GPX4, PDXP, NETO2, RBM15B, ARMCX5, GET1, RANBP6, PYGL, ABCB6, TYMS, KBTBD4, CFAP126, WRNIP1, C19orf38, NISCH, TLE5, USP30-AS1, PIK3R1, AIFM1, RBBP7,
SNRNP48, PARD6G-AS1, NLRC3, LRRN4CL, SHISAL2B, SERPINE3, ACSF3, CIRBP, HSPA6, GNRHR2, SNORA56, ADAT3, MED16, BLOC1S5-TXNDC5, ING4, DCAF1, MAP3K12, SS18L2, PBLD, BTN3A3, SPINDOC, TXNDC5, RHOA, SYCE1L, CYB561D2,
LOC284600, TASOR, ITGB7, NPRL2, PPP1R9B, COX16, RASA4CP, LOC100130157, BPNT2, SAPCD1, MAP3K7CL, AMACR, CDT1, SPPL2B, KIF20A, PHETA1, DTL, NSG1, CCDC88C, PPHLN1, SLC25A41, BAP1, TAFAZZIN, MEGF9, HECTD3,
ZDHHC1, B3GNT1, SAMD13, RBL2, GMDS-DT, DEMA1, SPG7, PSMG4, LDHB, PEX11B, FANCA, CEP192, HSP90B1, LOC148413, MLLT3, ST3GAL2, CSTF2T, PGK1, AURKAIP1, RRAGA, H3-3A, H1-10-AS1, SNHG6, DAD1, UROD,
HSPA12B, SLC25A53, RAB3A, CRAT, CMA1, RPP14, CYBC1, MICOS13, NIPSNAP1, TAOK2, TCF3, LOC100506325, ANG, WDTC1, NARF, PTTG1, PIK3R4, BMP6, SYNJ2BP-COX16, TNRC6A, KMT5C, SCMH1, NUCB2
